Organism: Mus musculus
Source: Gene Ontology annotations
Aspect: biological process
Evidence codes: IEA electronic annotation; ISO sequence orthology

Genes annotated directly (2):
- Nectin2 (nectin cell adhesion molecule 2): involved in, IEA; ISO
- Pvr (poliovirus receptor): involved in, ISO

GO term: susceptibility to T cell mediated cytotoxicity
The process of causing a cell to become susceptible to T cell mediated cytotoxicity.
Identifier: GO:0060370
Parent terms: is a positive regulation of T cell mediated cytotoxicity
